Organism: Homo sapiens
Source: Enrichr library DepMap CRISPR GeneDependency CellLines 2023
Set type: genes whose CRISPR knockout reduces the fitness of a cancer cell line
Resource: https://depmap.org/

Genes (172):
ABHD17A, ADAM11, ALX3, AMBRA1, AMY2A, APC, APOC1, AQP7, ARHGEF5, ARMC10, ARPP19, ATP5MC1, ATP5MC2, BRD7, BRI3, BRMS1, C10orf95, C16orf86, C5AR1, CACNB3, CALML3, CASC3, CBLC, CCDC9, CDC25B,
CDK5RAP3, CEND1, CEP170B, CHTF8, CIT, CLK2, CPAMD8, CRYGD, CS, CUL2, DNAJA1, DSTN, DUXA, DYNC1LI2, EDC4, EEF1A1, EIF5AL1, EPOP, FANCI, FBLIM1, FCGR1A, FOXM1, GAPT, GGT1, GGTLC1,
GLI1, GLTP, GOLGA8R, GPAT2, GRAP, GZMH, H3C7, HADHA, HAPLN2, IDH3A, IGLON5, INS, INTS4, ITGAV, ITGB5, JAZF1, KATNB1, KIAA2013, KIF18B, KIF2C, KMT2D, KRT25, KRT8, KRTAP10-9, KRTAP4-3,
LCE1B, LCE1F, LCE2C, LEMD2, LMNA, LRRC37A2, LRRC37A3, LST1, MED24, MKRN1, MT2A, MYLK2, MYO1A, MZT2A, NACA2, NDUFB1, NFE2L3, NISCH, NME2, NRAS, NUTM2A, OR10C1, OR1E2, OR4C46, OR4K1,
PCED1B, PLEKHM1, PPP1R1A, PRAMEF20, PRR30, PRRC2A, PRUNE1, PTBP1, PTMS, RAB13, RAB3C, RAB42, RABL2A, RBP3, REM1, RHOH, RPL13A, RPL15, RPL21, RPL23A, RPL35A, RPL36A, RPL6, RPL7L1, RPS10,
RPS2, RPSA, RRN3, SACK1C, SCYL1, SEC23A, SIVA1, SLC25A38, SLC25A5, SLC4A5, SMPD4, SMS, SNRPD3, SPRR1B, SPTSSA, SRSF9, SSBP3, ST3GAL1, STAG2, STARD7, SUOX, SYNCRIP, TAF6L, TAMALIN, TBC1D28,
TEN1, THRA, TMEM230, TMSB10, TNFRSF8, TOR2A, TRIM61, TYRO3, UBE2S, UBIAD1, UQCC3, UQCR11, VOPP1, WDR36, WDR70, XKR7, YJEFN3, YWHAZ, ZBTB39, ZFAND5, ZNF322, ZNF593

Gene set: HCC-15
